Organism: Homo sapiens
Source: Harmonizome dataset HPO Gene-Disease Associations
Set type: phenotype
Association: gene-phenotype associations by mapping disease genes to disease phenotypes
Measurement: association by data aggregation

Genes (15):
B3GALT6 FERMT1 COL5A1 ITGA6 CHST14 COL7A1 PRKACA COL5A2 ITGB4 EXPH5 COL1A1 PLEC ADAMTS2 UROD COL3A1

Gene list: fragile skin
Skin that splits easily with minimal injury. (Human Phenotype Ontology, HP_0001030)
Link: http://compbio.charite.de/hpoweb/showterm?id=HP:0001030
